RNA-binding protein and cell line: WRN K562
Species: Homo sapiens
Database: ENCODE eCLIP, as collected in the RBP Gene Set Collection v1.0
Content: genes whose RNA carries reproducible eCLIP peaks of the protein in the named cell line

Bound RNAs (71):
- ACTR5 (actin related protein 5)
- ADGRL1 (adhesion G protein-coupled receptor L1)
- AGBL5 (AGBL carboxypeptidase 5)
- AHNAK (AHNAK nucleoprotein)
- AJAP1 (adherens junctions associated protein 1)
- AP2A2 (adaptor related protein complex 2 subunit alpha 2)
- ARAP1 (ArfGAP with RhoGAP domain, ankyrin repeat and PH domain 1)
- ATP1B1 (ATPase Na+/K+ transporting subunit beta 1)
- BTBD2 (BTB domain containing 2)
- C10orf90 (chromosome 10 open reading frame 90)
- CDHR5 (cadherin related family member 5)
- CHFR (checkpoint with forkhead and ring finger domains)
- CTC1 (CST telomere replication complex component 1)
- CYTH1 (cytohesin 1)
- DENND4A (DENN domain containing 4A)
- DSCAM (DS cell adhesion molecule)
- EGR2 (early growth response 2)
- EHMT1 (euchromatic histone lysine methyltransferase 1)
- ELF1 (E74 like ETS transcription factor 1)
- ERCC1 (ERCC excision repair 1, endonuclease non-catalytic subunit)
- FMC1 (formation of mitochondrial complex V assembly factor 1)
- GUCY1A2 (guanylate cyclase 1 soluble subunit alpha 2)
- HNRNPD-DT (HNRNPD divergent transcript)
- HSP90AB1 (heat shock protein 90 alpha family class B member 1)
- ILRUN (inflammation and lipid regulator with UBA-like and NBR1-like domains)
- KCTD2 (potassium channel tetramerization domain containing 2)
- LIMD1-AS1 (LIMD1 antisense RNA 1)
- LINC00533 (long independently transcribed non-coding RNA 533)
- LINC02715 (long independently transcribed non-coding RNA 2715)
- LMF1 (lipase maturation factor 1)
- LOXL1 (lysyl oxidase like 1)
- LRRC8D (leucine rich repeat containing 8 VRAC subunit D)
- LUC7L2 (LUC7 like 2, pre-mRNA splicing factor)
- MAGEB17-AS1 (MAGEB17 antisense RNA 1)
- MAZ (MYC associated zinc finger protein)
- MIR17HG (miR-17-92a-1 cluster host gene)
- MIR19A (microRNA 19a)
- MIR5100 (microRNA 5100)
- NACC2 (NACC family member 2)
- NSUN6 (NOP2/Sun RNA methyltransferase 6)
- PCBD2 (pterin-4 alpha-carbinolamine dehydratase 2)
- POLG-DT (POLG divergent transcript)
- PSEN2 (presenilin 2)
- RAD51D (RAD51 paralog D)
- RANBP1 (RAN binding protein 1)
- RNU5F-1 (RNA, U5F small nuclear 1)
- RPL15 (ribosomal protein L15)
- RPL37A (ribosomal protein L37a)
- RPL9 (ribosomal protein L9)
- RPS13 (ribosomal protein S13)
- RPS15A (ribosomal protein S15a)
- RPS24 (ribosomal protein S24)
- RPS3 (ribosomal protein S3)
- RPS6 (ribosomal protein S6)
- RSKR (ribosomal protein S6 kinase related)
- SEMA4C (semaphorin 4C)
- SLC26A5 (solute carrier family 26 member 5)
- SLC48A1 (solute carrier family 48 member 1)
- SMCHD1 (structural maintenance of chromosomes flexible hinge domain containing 1)
- SOS2 (SOS Ras/Rho guanine nucleotide exchange factor 2)
- SPAG5 (sperm associated antigen 5)
- SRC (SRC proto-oncogene, non-receptor tyrosine kinase)
- TRIM52-AS1 (TRIM52 antisense RNA 1)
- TUBA1B (tubulin alpha 1b)
- VTRNA1-1 (vault RNA 1-1)
- VTRNA1-3 (vault RNA 1-3)
- VTRNA2-1 (vault RNA 2-1)
- ZMIZ1 (zinc finger MIZ-type containing 1)
- ZNF143-AS1 (ZNF143 antisense RNA 1)
- ZNF536 (zinc finger protein 536)
- ZNF767P (zinc finger family member 767, pseudogene)
